Organism: Rattus norvegicus
Source: Alliance of Genome Resources disease annotations
Evidence codes: IEA electronic annotation

Associated genes (1):
- Fkrp (fukutin related protein): implicated via orthology, IEA based on FKRP (Hsa), Fkrp (Mmu)

Disease: autosomal recessive limb-girdle muscular dystrophy type 2I
An autosomal recessive limb-girdle muscular dystrophy that has material basis in homozygous or compound heterozygous mutation in the gene encoding fukutin-related protein (FKRP) on chromosome 19q13.3.
Identifier: DOID:0110299
Synonyms: autosomal recessive limb-girdle muscular dystrophy 9; LGMD2I; LGMDR9; limb-girdle muscular dystrophy due to FKRP deficiency; limb-girdle muscular dystrophy-dystroglycanopathy, FRKP-related; limb-girdle muscular dystrophy-dystroglycanopathy, type C5
Parent terms: is a autosomal recessive limb-girdle muscular dystrophy
